Organism: Mus musculus
Source: MSigDB 2026.2.Mm, BioCarta pathways

Members (46):
Bcl2, Daxx, Fas, Fos, Egf, Map2k6, Map3k1, Sp1, Prkcd, Mapk14, Fasl, Rela, Raf1, Tnfrsf1a, Chuk, Ikbkb, Map3k5, Map2k4, Mapk1, Tnf, Ets1, Ppp2ca, Jun, Ripk1, Map3k14,
Map2k3, Mapk8, Prkch, Map2k7, Cebpa, Prkce, Traf2, Prkcq, Nfkb1, Prkca, Egfr, Mapk3, Hoxa7, Prkcg, Tnfrsf1b, Ets2, Map2k1, Mapk13, Nfkbia, Prkcb, Hras

Gene set: BIOCARTA_KERATINOCYTE_PATHWAY
Keratinocyte Differentiation. The epidermis, which provides a protective barrier that undergoes a constant renewal, is a multi-layered tissue with the proliferating cells located in the basal layer. As cells leave the basal layer the underog significant differentiation, biochemical and morphological remodeling. The final differentiation results in the formation of corneocytes. In vitro keratinocytes mimic this process. Several genes mark keratinocyte specific differentiation. Among the most frequently tracked markers are Transglutaminase, Cystatin and Involucrin. The keratinocyte differentiation studies have identified and provided significant detail regarding the involvement of three of the 4 major MAP kinase pathways from several diverse stimuli such as EGF, FAS, TNF and Calicium influx. The p38 cascade is represented twice since both p38alpha (p38) and p38delta (MAPK13) are involved. The keratinocyte differentiation cascased also provide for detailed study of the functions of individual PKC isoforms. It is interesting to note the contrasting functions of the PKC isoforms in this process. In recent studies it has been determined that the cPKC (conventional/classical Protein Kinase C) isoforms, which are calcium-, phospholipid-, and diacylglycerol-dependent are inhibitory where as the nPKC (novel Protein Kinase C) isoforms which are calcium independent are stimulatory for keratinocyte differentiation markers. On the right hand side is an earlier step showing the upregulation loop of TRAF2. This step occurs prior to the activation os ASK1 and the p38 cascade.
